Organism: Dictyostelium discoideum
Source: Gene Ontology annotations
Aspect: biological process
Evidence codes: IBA biological aspect of ancestor; ISS sequence or structural similarity

Genes annotated directly (1):
- lpd (dihydrolipoamide dehydrogenase): involved in, IBA

Genes annotated directly: involved in, ISS (4):
- idhC (isocitrate dehydrogenase (NADP+))
- aatA (aspartate aminotransferase)
- aatB (aspartate aminotransferase)
- idhM (isocitrate dehydrogenase (NADP+))

GO term: 2-oxoglutarate metabolic process
The chemical reactions and pathways involving oxoglutarate, the dianion of 2-oxoglutaric acid. It is a key constituent of the TCA cycle and a key intermediate in amino-acid metabolism.
Identifier: GO:0006103
Synonyms: 2-ketoglutarate metabolic process; 2-ketoglutarate metabolism; 2-oxoglutarate metabolism; alpha-ketoglutarate metabolic process; alpha-ketoglutarate metabolism; alpha-oxoglutarate metabolic process
Parent terms: is a dicarboxylic acid metabolic process
